Phenotype: seminal vesiculitis
Species: Mus musculus
Database: Mouse Genome Informatics, Mammalian Phenotype annotations of single-gene genotypes
Description: local accumulation of fluid, plasma proteins, and leukocytes in the seminal vesicle(s), usually caused by an infection
Identifier: MP:0011802
Synonyms: gonecystitis; inflamed seminal gland; inflamed seminal glands; inflamed seminal vesicle; inflamed seminal vesicles; seminal gland inflammation
Parent terms: is a reproductive system inflammation; is a abnormal seminal vesicle physiology

Genes whose perturbation gives this phenotype (1):
- Htr3a (5-hydroxytryptamine (serotonin) receptor 3A): Htr3a<tm1Ckn>/Htr3a<tm1Ckn> PMID:15201326
